# RNA polymerase I transcription regulator complex

Organism: Candidozyma auris
Source: Gene Ontology annotations
Aspect: cellular component
Evidence codes: IEA electronic annotation

A transcription factor complex that acts at a regulatory region of a gene transcribed by RNA polymerase I.

Genes annotated directly (1):
- B9J08_001354: part of, IEA

Identifier: GO:0000120
Parent terms: is a transcription regulator complex; is a nuclear protein-containing complex; part of nucleolus
